Set: steady
Species: Homo sapiens
Database: Harmonizome dataset GeneRIF Biological Term Annotations
Set type: biological term
Association: gene-biological term associations from literature-supported statements describing functions of genes
Measurement: association by literature curation

Genes (63):
- USP7 (ubiquitin specific peptidase 7)
- TP53 (tumor protein p53)
- COLEC12 (collectin subfamily member 12)
- BTK (Bruton tyrosine kinase)
- UBE2J2 (ubiquitin conjugating enzyme E2 J2)
- DNAJB11 (DnaJ heat shock protein family (Hsp40) member B11)
- GSTP1 (glutathione S-transferase pi 1)
- MT-ND1 (mitochondrially encoded NADH dehydrogenase 1)
- NOX4 (NADPH oxidase 4)
- TNF (tumor necrosis factor)
- UBE2E1 (ubiquitin conjugating enzyme E2 E1)
- HMBS (hydroxymethylbilane synthase)
- PNLIP (pancreatic lipase)
- JUN (Jun proto-oncogene, AP-1 transcription factor subunit)
- TGFB1 (transforming growth factor beta 1)
- SIRPA (signal regulatory protein alpha)
- PTGR1 (prostaglandin reductase 1)
- THBS1 (thrombospondin 1)
- HMOX1 (heme oxygenase 1)
- YIPF5 (Yip1 domain family member 5)
- CCND2 (cyclin D2)
- CYP2B6 (cytochrome P450 family 2 subfamily B member 6)
- VEGFA (vascular endothelial growth factor A)
- TFF1 (trefoil factor 1)
- ATM (ATM serine/threonine kinase)
- BST1 (bone marrow stromal cell antigen 1)
- ITGB1 (integrin subunit beta 1)
- SPP1 (secreted phosphoprotein 1)
- APP (amyloid beta precursor protein)
- ELN (elastin)
- TSC1 (TSC complex subunit 1)
- TRPM7 (transient receptor potential cation channel subfamily M member 7)
- HCCS (holocytochrome c synthase)
- UGT1A1 (UDP glucuronosyltransferase family 1 member A1)
- EPCAM (epithelial cell adhesion molecule)
- CHIA (chitinase acidic)
- PINK1 (PTEN induced kinase 1)
- NQO1 (NAD(P)H quinone dehydrogenase 1)
- MYB (MYB proto-oncogene, transcription factor)
- SKI (SKI proto-oncogene)
- ADIPOQ (adiponectin, C1Q and collagen domain containing)
- IFNA1 (interferon alpha 1)
- MBD2 (methyl-CpG binding domain protein 2)
- VCAN (versican)
- MPLKIP (M-phase specific PLK1 interacting protein)
- SLC31A1 (solute carrier family 31 member 1)
- MYC (MYC proto-oncogene, bHLH transcription factor)
- PRKN (parkin RBR E3 ubiquitin protein ligase)
- CST3 (cystatin C)
- PLCG1 (phospholipase C gamma 1)
- PGK1 (phosphoglycerate kinase 1)
- LCK (LCK proto-oncogene, Src family tyrosine kinase)
- IL6 (interleukin 6)
- CD47 (CD47 molecule)
- CYP3A4 (cytochrome P450 family 3 subfamily A member 4)
- PRNP (prion protein (Kanno blood group))
- CBS (cystathionine beta-synthase)
- MAP2K7 (mitogen-activated protein kinase kinase 7)
- NFE2L2 (NFE2 like bZIP transcription factor 2)
- TARDBP (TAR DNA binding protein)
- ESR1 (estrogen receptor 1)
- STARD3NL (STARD3 N-terminal like)
- MTHFR (methylenetetrahydrofolate reductase)
